Organism: Homo sapiens
Source: Enrichr library Elsevier Pathway Collection
Set type: genes taking part in a curated pathway
Resource: http://www.transgene.ru/disease-pathways/

Genes (58):
- CD3D (CD3 delta subunit of T-cell receptor complex)
- PLCG1 (phospholipase C gamma 1)
- TRAF6 (TNF receptor associated factor 6)
- AKT1 (AKT serine/threonine kinase 1)
- IL2 (interleukin 2)
- IL6 (interleukin 6)
- ERVW-1 (endogenous retrovirus group W member 1, envelope)
- MALT1 (MALT1 paracaspase)
- CD28 (CD28 molecule)
- CD3E (CD3 epsilon subunit of T-cell receptor complex)
- PDPK1 (3-phosphoinositide dependent protein kinase 1)
- FCER1G (Fc epsilon receptor Ig)
- MAPK3 (mitogen-activated protein kinase 3)
- BCL10 (BCL10 immune signaling adaptor)
- MAP2K2 (mitogen-activated protein kinase kinase 2)
- MAPK9 (mitogen-activated protein kinase 9)
- JAK1 (Janus kinase 1)
- TRA (T cell receptor alpha locus)
- MAP3K7 (mitogen-activated protein kinase kinase kinase 7)
- IL4 (interleukin 4)
- LAT (linker for activation of T cells)
- IL2RG (interleukin 2 receptor subunit gamma)
- S100B (S100 calcium binding protein B)
- CARD11 (caspase recruitment domain family member 11)
- LCK (LCK proto-oncogene, Src family tyrosine kinase)
- IL5 (interleukin 5)
- MAF (MAF bZIP transcription factor)
- STAT5A (signal transducer and activator of transcription 5A)
- GRB2 (growth factor receptor bound protein 2)
- RAF1 (Raf-1 proto-oncogene, serine/threonine kinase)
- CD3G (CD3 gamma subunit of T-cell receptor complex)
- IL13 (interleukin 13)
- GATA3 (GATA binding protein 3)
- ZAP70 (zeta chain of T cell receptor associated protein kinase 70)
- IL10 (interleukin 10)
- TGFB1 (transforming growth factor beta 1)
- SOS1 (SOS Ras/Rac guanine nucleotide exchange factor 1)
- MAP3K14 (mitogen-activated protein kinase kinase kinase 14)
- JAK3 (Janus kinase 3)
- IL1B (interleukin 1 beta)
- CD86 (CD86 molecule)
- IL4R (interleukin 4 receptor)
- IL2RA (interleukin 2 receptor subunit alpha)
- MAP3K8 (mitogen-activated protein kinase kinase kinase 8)
- CD80 (CD80 molecule)
- NFKBIA (NFKB inhibitor alpha)
- IL2RB (interleukin 2 receptor subunit beta)
- MAP2K1 (mitogen-activated protein kinase kinase 1)
- CD247 (CD247 molecule)
- STAT6 (signal transducer and activator of transcription 6)
- MAP2K7 (mitogen-activated protein kinase kinase 7)
- PRKCQ (protein kinase C theta)
- MAPK1 (mitogen-activated protein kinase 1)
- ITPR1 (inositol 1,4,5-trisphosphate receptor type 1)
- FYN (FYN proto-oncogene, Src family tyrosine kinase)
- CD4 (CD4 molecule)
- IL23A (interleukin 23 subunit alpha)
- TRB (T cell receptor beta locus)

Gene set: CD4+ T-Cell Function Decline in HIV
